# PSRC1

Organism: Homo sapiens
Source: Harmonizome dataset Pathway Commons Protein-Protein Interactions
Set type: interacting protein
Association: protein-protein associations from low-throughput or high-throughput protein-protein interaction data
Measurement: association by data aggregation

proline/serine-rich coiled-coil 1. This gene encodes a proline-rich protein that is a target for regulation by the tumor suppressor protein p53. The encoded protein plays an important role in mitosis by recruiting and regulating microtubule depolymerases that destabalize microtubules. Alternatively spliced transcript variants encoding different isoforms have been described. [provided by RefSeq, Apr 2014] (NCBI Entrez Gene Database, 84722)

Genes (10):
- APP (amyloid beta precursor protein)
- AURKA (aurora kinase A)
- HNF4A (hepatocyte nuclear factor 4 alpha)
- IGBP1 (immunoglobulin binding protein 1)
- PRDX5 (peroxiredoxin 5)
- PSME1 (proteasome activator subunit 1)
- PTMA (prothymosin alpha)
- S100A9 (S100 calcium binding protein A9)
- SH3KBP1 (SH3 domain containing kinase binding protein 1)
- SRGN (serglycin)

Link: http://www.ncbi.nlm.nih.gov/gene/84722
